growth factor activity
Homo sapiens, Gene Ontology annotations

The function that stimulates a cell to grow or proliferate. Most growth factors have other actions besides the induction of cell growth or proliferation.

Identifier: GO:0008083
Parent terms: is a receptor ligand activity
Aspect: molecular function
Evidence codes: EXP inferred from experiment; IBA biological aspect of ancestor; IDA direct assay; IEA electronic annotation; IMP mutant phenotype; IPI physical interaction; ISS sequence or structural similarity; NAS non-traceable author statement; TAS traceable author statement

Genes annotated directly (90):
- ADA2 (adenosine deaminase 2): enables, NAS PMID:10756095
- AGT (angiotensinogen): enables, IDA PMID:10406457
- AMBN (ameloblastin): enables, ISS; IBA
- AMELX (amelogenin X-linked): enables, IEA; ISS PMID:1734713
- ANGPTL3 (angiopoietin like 3): enables, IDA PMID:11877390
- AREG (amphiregulin): enables, TAS PMID:2466334; IBA; IEA
- ARTN (artemin): enables, IDA (part of glial cell-derived neurotrophic factor receptor signaling pathway; has input GFRA3) PMID:31535977; IEA; IBA
- BDNF (brain derived neurotrophic factor): enables, TAS PMID:2236018; IBA
- BMP10 (bone morphogenetic protein 10): enables, IDA (part of BMP signaling pathway) PMID:19903896; IEA
- BMP2 (bone morphogenetic protein 2): enables, IDA (occurs in extracellular region; directly positively regulates transforming growth factor beta receptor activity) PMID:22227436; IEA
- BMP7 (bone morphogenetic protein 7): enables, IDA (directly positively regulates activin receptor activity, type II) PMID:31208997; IEA
- BTC (betacellulin): enables, TAS PMID:8439318; IBA; IEA
- CDNF (cerebral dopamine neurotrophic factor): enables, EXP PMID:25369767; IBA; IEA
- CLCF1 (cardiotrophin like cytokine factor 1): enables, TAS PMID:14632778
- CLEC11A (C-type lectin domain containing 11A): enables, IDA PMID:11920266; IBA
- CNTF (ciliary neurotrophic factor): enables, IDA PMID:12643274; IBA
- CRIPTO (cripto, EGF-CFC family member): enables, IDA PMID:12925698; IDA PMID:8006041; IEA
- CRIPTO3 (cripto, EGF-CFC family member 3): enables, NAS PMID:1882841; IEA
- CSF1 (colony stimulating factor 1): enables, IDA PMID:2460758; IEA
- CSF3 (colony stimulating factor 3): enables, IBA; IEA
- CSPG5 (chondroitin sulfate proteoglycan 5): enables, TAS PMID:12885772
- CXCL1 (C-X-C motif chemokine ligand 1): enables, TAS PMID:8380167
- DKK1 (dickkopf Wnt signaling pathway inhibitor 1): enables, TAS PMID:10383463
- EGF (epidermal growth factor): enables, IDA PMID:15611079; IDA PMID:7736574; IBA
- ENDOU (endonuclease, poly(U) specific): enables, NAS PMID:1710108
- EPGN (epithelial mitogen): enables, IDA (part of epidermal growth factor receptor signaling pathway; part of positive regulation of cell population proliferation) PMID:15611079; IBA; IEA
- EREG (epiregulin): enables, IBA; IEA
- F2 (coagulation factor II, thrombin): enables, TAS PMID:8626514
- FGF1 (fibroblast growth factor 1): enables, TAS PMID:1693186; IDA PMID:20145243; IEA; IBA
- FGF10 (fibroblast growth factor 10): enables, IDA PMID:11923311; IDA PMID:15690149; IEA; IBA
- FGF11 (fibroblast growth factor 11): enables, TAS PMID:8790420; IEA
- FGF12 (fibroblast growth factor 12): enables, TAS PMID:10049777; TAS PMID:8790420; IEA
- FGF13 (fibroblast growth factor 13): enables, TAS PMID:8790420; IEA
- FGF14 (fibroblast growth factor 14): enables, TAS PMID:8790420; IEA
- FGF16 (fibroblast growth factor 16): enables, TAS PMID:9473496; IEA; IBA
- FGF17 (fibroblast growth factor 17): enables, TAS PMID:9514906; IEA; IBA
- FGF18 (fibroblast growth factor 18): enables, TAS PMID:9742123; IEA; IBA
- FGF2 (fibroblast growth factor 2): enables, IDA (occurs in endothelial cell of umbilical vein; part of fibroblast growth factor receptor signaling pathway) PMID:18059339; IDA PMID:26451614; IEA; IBA
- FGF20 (fibroblast growth factor 20): enables, IEA; ISS (occurs in midbrain dopaminergic neuron); IBA
- FGF3 (fibroblast growth factor 3): enables, TAS PMID:2470007; IEA; IBA
- FGF4 (fibroblast growth factor 4): enables, TAS PMID:2959959; IEA; IBA
- FGF6 (fibroblast growth factor 6): enables, TAS PMID:2649847; IEA; IBA
- FGF7 (fibroblast growth factor 7): enables, TAS PMID:2475908; IEA; IBA
- FGF8 (fibroblast growth factor 8): enables, IDA PMID:17265164; IDA PMID:8891346; IEA; IBA
- FGF9 (fibroblast growth factor 9): enables, TAS PMID:8321227; IEA; IBA
- GDF10 (growth differentiation factor 10): enables, TAS PMID:8679252; IEA
- GDF2 (growth differentiation factor 2): enables, IDA (part of BMP signaling pathway) PMID:19903896; IDA (directly positively regulates activin receptor activity, type II) PMID:7664647; IEA
- GDF5 (growth differentiation factor 5): enables, TAS PMID:8589725; IEA
- GDF9 (growth differentiation factor 9): enables, TAS PMID:8849725; IEA
- GDNF (glial cell derived neurotrophic factor): enables, IDA (has input GFRA1) PMID:10829012; IDA (has input GFRA1) PMID:25242331; IDA (part of glial cell-derived neurotrophic factor receptor signaling pathway; has input GFRA1) PMID:31535977; IDA PMID:8493557; 2 more
- GH1 (growth hormone 1): enables, IDA (part of growth hormone receptor signaling pathway; has input GHR; directly positively regulates growth hormone receptor activity) PMID:1549776; IPI with GHR PMID:9360546; IBA
- GRN (granulin precursor): enables, TAS PMID:1542665
- HBEGF (heparin binding EGF like growth factor): enables, IDA PMID:12070119; IBA; IEA
- HGF (hepatocyte growth factor): enables, NAS PMID:2531289
- IGF1 (insulin like growth factor 1): enables, IDA (part of insulin-like growth factor receptor signaling pathway) PMID:9722506; IEA
- IGF2 (insulin like growth factor 2): enables, IDA PMID:11500939; IEA; IBA
- IL10 (interleukin 10): enables, NAS PMID:1371884
- IL11 (interleukin 11): enables, IDA PMID:2145578; IBA
- IL12A (interleukin 12A): contributes to, NAS PMID:1673147; IDA PMID:1674604 | enables, IEA
- IL12B (interleukin 12B): contributes to, IDA PMID:1674604
- IL2 (interleukin 2): enables, TAS PMID:8476561; IEA
- IL4 (interleukin 4): enables, NAS PMID:11418631; IEA
- IL6 (interleukin 6): enables, IDA PMID:12643274; IDA PMID:2261637; TAS PMID:2829354
- IL7 (interleukin 7): enables, IEA; ISS
- INHA (inhibin subunit alpha): enables, TAS PMID:12324653; IEA
- INHBA (inhibin subunit beta A): enables, TAS PMID:12324653; IEA
- JAG1 (jagged canonical Notch ligand 1): enables, NAS PMID:11067884
- JAG2 (jagged canonical Notch ligand 2): enables, IDA PMID:10383933
- LACRT (lacritin): enables, IDA PMID:16982797
- LIF (LIF interleukin 6 family cytokine): enables, IDA PMID:12643274; IDA PMID:7957045; IDA PMID:8999038; IBA; 1 more
- MANF (mesencephalic astrocyte derived neurotrophic factor): enables, EXP PMID:25369767; IBA; IEA
- MDK (midkine): enables, NAS PMID:1639750; IEA; IBA
- MSTN (myostatin): enables, TAS PMID:9843994; IEA
- NENF (neudesin neurotrophic factor): enables, IBA; IEA
- NRG1 (neuregulin 1): enables, IDA PMID:11389077; NAS PMID:8096067
- NRG3 (neuregulin 3): enables, NAS PMID:9275162
- NRTN (neurturin): enables, IDA (has input GFRA2) PMID:10829012; IDA (has input GFRA2) PMID:29414779; IDA (part of glial cell-derived neurotrophic factor receptor signaling pathway; has input GFRA2) PMID:31535977; IEA; 1 more
- NTF3 (neurotrophin 3): enables, IDA PMID:23027130; IBA
- OSGIN1 (oxidative stress induced growth inhibitor 1): enables, IDA PMID:11459809; IBA
- OSM (oncostatin M): enables, IDA PMID:8999038
- PDGFA (platelet derived growth factor subunit A): enables, IDA PMID:12070119; IEA
- PDGFB (platelet derived growth factor subunit B): enables, IDA PMID:12070119; IEA
- PGF (placental growth factor): enables, IMP PMID:21215706; TAS PMID:9467961; IEA; IBA
- PSPN (persephin): enables, IDA PMID:11116144; IEA; IBA
- PTN (pleiotrophin): enables, IDA PMID:1733956; IEA; IBA
- REG1A (regenerating family member 1 alpha): enables, IDA PMID:10526060; IBA
- TGFA (transforming growth factor alpha): enables, IDA (occurs in epithelial cell; part of positive regulation of epithelial cell proliferation; part of cell surface receptor signaling pathway) PMID:11278323; IBA
- TGFB1 (transforming growth factor beta 1): enables, IMP (occurs in dermal microvascular endothelial cell; part of cellular response to hypoxia; causally upstream of sprouting angiogenesis; part of transforming growth factor beta receptor signaling pathway) PMID:31368162; IEA
- THPO (thrombopoietin): enables, TAS PMID:8202159
- VEGFA (vascular endothelial growth factor A): enables, IDA (occurs in endothelial cell of umbilical vein) PMID:20497126; IDA PMID:9202027; IEA; ISS; 1 more

Genes annotated directly: enables, IEA (31):
- AMH (anti-Mullerian hormone)
- BMP15 (bone morphogenetic protein 15)
- BMP3 (bone morphogenetic protein 3)
- BMP4 (bone morphogenetic protein 4)
- BMP5 (bone morphogenetic protein 5)
- BMP6 (bone morphogenetic protein 6)
- BMP8A (bone morphogenetic protein 8a)
- BMP8B (bone morphogenetic protein 8b)
- CSF2 (colony stimulating factor 2)
- GDF1 (growth differentiation factor 1)
- GDF11 (growth differentiation factor 11)
- GDF15 (growth differentiation factor 15)
- GDF3 (growth differentiation factor 3)
- GDF6 (growth differentiation factor 6)
- GDF7 (growth differentiation factor 7)
- GKN1 (gastrokine 1)
- IL3 (interleukin 3)
- IL5 (interleukin 5)
- IL9 (interleukin 9)
- INHBB (inhibin subunit beta B)
- INHBC (inhibin subunit beta C)
- INHBE (inhibin subunit beta E)
- LEFTY1 (left-right determination factor 1)
- LEFTY2 (left-right determination factor 2)
- NODAL (nodal growth differentiation factor)
- PDGFC (platelet derived growth factor C)
- PDGFD (platelet derived growth factor D)
- RABEP1 (rabaptin, RAB GTPase binding effector protein 1)
- RABEP2 (rabaptin, RAB GTPase binding effector protein 2)
- TGFB2 (transforming growth factor beta 2)
- TGFB3 (transforming growth factor beta 3)

Genes annotated directly: enables, IEA; IBA (9):
NTF4, FGF19, FGF23, FGF22, VEGFD, VEGFC, VEGFB, FGF21, FGF5

Genes annotated directly: enables, IBA (9):
- CSH1 (chorionic somatomammotropin hormone 1)
- CSH2 (chorionic somatomammotropin hormone 2)
- CSHL1 (chorionic somatomammotropin hormone like 1)
- GH2 (growth hormone 2)
- NGF (nerve growth factor)
- OSGIN2 (oxidative stress induced growth inhibitor family member 2)
- REG1B (regenerating family member 1 beta)
- REG3A (regenerating family member 3 alpha)
- REG3G (regenerating family member 3 gamma)

Complexes and other annotated entities (7):
- Vascular endothelial growth factor B complex: enables, IDA PMID:9751730
- PDGF receptor alpha - PDGF-AA complex: enables, NAS PMID:11297552
- Platelet-derived growth factor BB complex: enables, NAS PMID:7679113
- Platelet-derived growth factor AA complex: enables, NAS PMID:7679113
- Platelet-derived growth factor AB complex: enables, NAS PMID:7679113
- Vascular endothelial growth factor A complex: enables, IDA PMID:20497126
- Vascular endothelial growth factor C complex: enables, IDA PMID:9233800
